Organism: Homo sapiens
Source: Enrichr library Rummagene signatures
Set type: gene sets mined from supplementary tables of open-access papers
Resource: https://rummagene.com/

Labelled up (22):
HSPA9, PMM2, PSMB1, HSPA5, CDKN2A, LRPPRC, RNASE11, RAB3A, SACM1L, PPFIBP1, HSPD1, SRSF9, MCF2L, BCAR3, IFT74, DPYSL4, P4HB, PDE4D, ACTB, LYN, NDE1, PPM1B

Gene set: PMC3305585-1477-5956-10-11-S2.XLS-Up-Down regulated-UP-REGULATED
Study: PMC3305585
